Organism: Candida albicans SC5314
Source: Gene Ontology annotations
Aspect: molecular function
Evidence codes: IBA biological aspect of ancestor; IEA electronic annotation

Genes annotated directly (1):
- CAALFM_C402460WA (uncharacterized protein): enables, IEA; IBA

GO term: ER lumen protein retrieval receptor activity
Binding to an endoplasmic reticulum (ER) retention sequence, a short stretch of amino acids found in a protein that acts as a signal to retain the protein within the ER.
Identifier: GO:0046923
Synonyms: endoplasmic reticulum retention sequence binding
Parent terms: is a signal sequence receptor activity
